Organism: Candidozyma auris
Source: Gene Ontology annotations
Aspect: molecular function
Evidence codes: IEA electronic annotation

Genes annotated directly (1):
- CJI97_000230: enables, IEA

GO term: 3-isopropylmalate dehydrogenase activity
Catalysis of the reaction: (2R,3S)-3-isopropylmalate + NAD+ = 4-methyl-2-oxopentanoate + CO2 + NADH.
Identifier: GO:0003862
Parent terms: is a oxidoreductase activity, acting on the CH-OH group of donors, NAD or NADP as acceptor
